Organism: Gallus gallus
Source: Gene Ontology annotations
Aspect: biological process
Evidence codes: IEA electronic annotation; IMP mutant phenotype; ISS sequence or structural similarity

Genes annotated directly (5):
- PTK2B (protein tyrosine kinase 2 beta): involved in, IEA
- BANK1 (B-cell scaffold protein with ankyrin repeats 1): involved in, IMP (occurs in B cell) PMID:11782428
- ANK2 (ankyrin 2): involved in, IEA
- KCNK16 (potassium two pore domain channel subfamily K member 16): involved in, IEA
- TMEM38A (transmembrane protein 38A): involved in, ISS

Further genes annotated to more specific terms (20):
FKBP1A THY1 CACNA1C GPER1 TRDN AKAP6 RYR2 CAPN3 CASQ2 DMD CLIC2 GSTO2 LOC107050773 CEMIP SELENON CALM1 CALM2 PLCG1 F2RL3 CALML3

GO term: regulation of release of sequestered calcium ion into cytosol
Any process that modulates the frequency, rate or extent of the release into the cytosolic compartment of calcium ions sequestered in the endoplasmic reticulum or mitochondria.
Identifier: GO:0051279
Synonyms: regulation of calcium ion (Ca2+) mobilization; regulation of calcium mobilization; regulation of cytoplasmic release of sequestered calcium ion (Ca2+); regulation of cytoplasmic release of stored calcium ion (Ca2+); regulation of release of stored calcium ion (Ca2+) into cytoplasm; regulation of release of stored calcium ion (Ca2+) into cytosol
Parent terms: is a regulation of calcium ion transmembrane transport
Regulates: regulates release of sequestered calcium ion into cytosol
Child terms with annotated genes: regulation of release of sequestered calcium ion into cytosol by sarcoplasmic reticulum (13); negative regulation of release of sequestered calcium ion into cytosol (1); positive regulation of release of sequestered calcium ion into cytosol (8); regulation of ryanodine-sensitive calcium-release channel activity (1)
